Organism: Mus musculus
Source: CellMarker 2.0
Tissue: Peripheral blood
Condition: normal

Marker genes (3):
- Cd69 (CD69 antigen): experiment (PMID 34371135)
- Ptprc (protein tyrosine phosphatase receptor type C): reported as B220; experiment (PMID 34371135)
- Cd19 (CD19 antigen): experiment (PMID 24370645, 27009448)

Cell type: B cell, Peripheral blood
Cell Ontology: CL:0000236
Papers: Tinospora cordifolia as a protective and immunomodulatory agent in combination with cisplatin against murine visceral leishmaniasis. Experimental parasitology 2013 (PMID 24370645) | Single-cell RNA sequencing reveals molecular and functional platelet bias of aged haematopoietic stem cells. Nature communications 2016 (PMID 27009448) | B-cells are abnormal in psychosocial stress and regulate meningeal myeloid cell activation. Brain, behavior, and immunity 2021 (PMID 34371135)
